# Nematode Infections

Organism: Mus musculus
Source: Rat Genome Database disease ontology annotations
Evidence codes: IEP expression pattern; IMP mutant phenotype; ISO sequence orthology

Infections by nematodes, general or unspecified.

Genes annotated directly (11):
- Cyp1a1 (cytochrome P450, family 1, subfamily a, polypeptide 1): ISO PMID:12621079
- Il1rl1 (interleukin 1 receptor-like 1): severity, IMP PMID:27697499
- Il33 (interleukin 33): IEP PMID:22331917
- Il4 (interleukin 4): ISO PMID:17570971
- Muc13 (mucin 13, epithelial transmembrane): IEP PMID:21155842
- Muc17 (mucin 17, cell surface associated): ISO PMID:16689826
- Muc2 (mucin 2): IMP PMID:20138044; ISO PMID:16689826
- Muc4 (mucin 4): IEP PMID:21155842; ISO PMID:16689826
- Muc5ac (mucin 5, subtypes A and C, tracheobronchial/gastric): resistance, IEP PMID:20138044; ISO PMID:22269441
- Pik3r1 (phosphoinositide-3-kinase regulatory subunit 1): susceptibility, IMP PMID:11850627
- Tnfrsf1a (tumor necrosis factor receptor superfamily, member 1a): ISO PMID:20695884

Further genes annotated to more specific terms (32):
- Prg2 (proteoglycan 2, bone marrow)
- Mbp (myelin basic protein)
- Ccl11 (C-C motif chemokine ligand 11)
- Aicda (activation-induced cytidine deaminase)
- Tnf (tumor necrosis factor)
- Il17a (interleukin 17A)
- Foxp1 (forkhead box P1)
- Il2 (interleukin 2)
- Tlr4 (toll-like receptor 4)
- Lta (lymphotoxin A)
- Plau (plasminogen activator, urokinase)
- Il22b (interleukin 22B)
- Il22 (interleukin 22)
- Olig2 (oligodendrocyte transcription factor 2)
- Il5 (interleukin 5)
- Il17f (interleukin 17F)
- Il6 (interleukin 6)
- H2-Pa (histocompatibility 2, P region alpha locus)
- Tslp (thymic stromal lymphopoietin)
- Il10 (interleukin 10)
- Il18 (interleukin 18)
- Tff2 (trefoil factor 2 (spasmolytic protein 1))
- Mobp (myelin-associated oligodendrocytic basic protein)
- Il3 (interleukin 3)
- Ifng (interferon gamma)
- Slc17a8 (solute carrier family 17 (sodium-dependent inorganic phosphate cotransporter), member 8)
- Mpo (myeloperoxidase)
- Slc6a4 (solute carrier family 6 (neurotransmitter transporter, serotonin), member 4)
- Mag (myelin-associated glycoprotein)
- H2-Aa (histocompatibility 2, class II antigen A, alpha)
- Il13 (interleukin 13)
- Il1r1 (interleukin 1 receptor, type I)

Identifier: DOID:9002992
Synonyms: Nematoda infectious disease; Nematode Infection
Parent terms: is a parasitic helminthiasis infectious disease
Child terms with annotated genes: Larva Migrans (3); Secernentea Infections (29); Adenophorea Infections (8)
